Gene set: Activation of SMO
Species: Homo sapiens
Database: Harmonizome dataset Reactome Pathways 2014
Link: http://www.reactome.org/PathwayBrowser/#/R-HSA-5635838
Set type: pathway

Genes (18):
CSNK1A1, SMO, DHH, GAS1, EVC2, ARRB1, EFCAB7, EVC, BOC, GRK2, KIF3A, DRC4, IQCE, PTCH1, CDON, SHH, ARRB2, IHH
